Organism: Homo sapiens
Source: ChIP-Atlas target genes
Method: ChIP-seq peaks within 1 kb of the transcription start site, averaged over public experiments; at most 1,000 genes are listed

Genes ranked by mean peak score (1000):
ASMTL, EVI5L, TCF3, CA5B, IQCH, AAGAB, BRPF1, SELENOW, BPHL, PHF5A, ACO2, RBM42, CASC3, RAB43, CRTC2, ZNF233, GBA1, UBC, DYRK1B, ERLIN2, RPL27, ZMPSTE24, ICE1, PPP5D1P, CALM3,
THRAP3, PRMT2, LRP6, ZNF335, NUP155, RPS19, AVPI1, ARHGEF1, USP32, KDM5A, CCDC77, ZFYVE1, ZBTB45, GABARAP, FBH1, ANKRD16, STAT6, RNF34, PLD6, MARCHF6, CATSPERG, GOLGA3, BRWD1, IBA57, GUK1,
SCAMP4, ADAT3, GTF2H4, MRPL55, TMEM131, CLTC, ATG101, CCDC97, SCAPER, KLC1, FAM86B1, GRSF1, CLIC4, SRP9, PAXBP1, HIBCH, CALCOCO1, PROSER3, HSPB6, CCNI, PINX1, NCAPH2, LMF2, SMG7, PRDX1,
ZFP28, MED20, BYSL, GET4, AHCYL2, TOB2, SERTAD3, PRRC2B, NUF2, TRDMT1, PSMD9, HPD, ERBB3, ABCB10, ZSWIM9, LIG1, INKA2, DDX20, VAMP3, PEF1, TRMT1L, SWT1, RAB11A, SETD1A, NOLC1,
DRC8, USP31, SOWAHC, SEPTIN10, MRPL39, ANKRD28, CCNT2, CCDC174, RAB11B, SDE2, INVS, ERP44, WDR43, WASHC2C, POLR2J3, ST3GAL2, MATR3, DYNC2I2, NOP16, HIGD2A, RPP40, TTC4, ZNF133, USPL1, HMGB1,
CDC42, TRAK2, STRADB, RPS14, WASHC2A, HNRNPD, SFSWAP, FAM86B2, YKT6, SLC24A1, INTS14, FOXD2, YWHAB, MED26, CPPED1, SCAF1, SAMD4B, DSTYK, ZBTB35, VPS26C, ADSL, TNFSF9, FRAT2, IPO4, CFAP410,
RBSN, PRKAB2, CHD1L, C1orf159, MECR, KCTD9, CDCA2, EIF2S3, C17orf75, REEP6, PCSK4, MICU1, BLOC1S1, PLA2G15, USP35, NUMBL, KCTD21, MYL12B, RELL1, TRMT2A, RANBP1, CLCC1, CAMKK1, SOX8, LMF1,
ZNF581, IFRD2, RPS7, MRPL44, PEMT, CCNF, PIM1, NDUFS3, KBTBD4, CARS2, STMP1, KRAS, EIF1AD, BANF1, REXO4, FAAP24, CEP89, PRC1, NFKBIL1, MARCHF8, ATP6V1G2, VPS26A, DCTN2, RTF2, LTN1,
ILF3, BIRC5, RNF43, CAPNS1, PSMG1, SLC25A51, CHMP4B, LUC7L2, UCHL5, RO60, SRCAP, LOC730183, NOTCH2NLB, TMEM242, PRPSAP1, ARHGEF10, MYH9, PAFAH2, CNDP2, PRKAR1A, PEPD, GINS1, MDGA1, DVL2, GSPT1,
TBC1D13, TSC1, GFI1B, RCAN1, TMEM41A, FEM1B, SLC25A53, CNTRL, C5, HEXA, ETS2, SNX8, UBE3B, ZNF805, MMUT, CENPQ, INPP5F, WHR1, DXO, PPP4R3A, SIRT6, NDUFS7, MRPL40, HIRA, GID4,
ATPAF2, ANKRD24, SIRT1, TIPIN, PIK3R3, SYNCRIP, DHDDS, ZNF292, CACTIN, RAB8A, TMEM222, H4C8, FBXO27, EIF4A3, SPOP, ASAH1, PSMF1, HOXB13, RALY, TAMM41, DCAF10, TRAPPC9, CLPB, ZDHHC14, PPP1R11,
CNPY3, RPS16, MED23, EGR1, STX16, KDM5C, WDR62, THAP8, RAB5C, PCBP2, TXNDC11, NCDN, KIAA0319L, SLC15A4, BCL2L2-PABPN1, BCL2L2, OGDH, FBXL19, DKKL1, NHP2, ENDOV, VDAC2, POMT1, ZNF524, KPTN,
FIZ1, KNTC1, SPDYE14, SPDYE10, KPNA2, ZMYM6, RPL37, CCDC88A, TRIP4, PSMC4, OGG1, RBFOX2, SMIM10L2B, GTF2H2, DPP9, DENND4A, MFSD12, WSB1, TIMM50, SRRT, MYO9B, HAUS8, ADPRS, WDR37, H2BC26,
H2AC25, TMEM52, LSR, SIRT2, NFKBIB, TSLIG3C, ZNG1A, SYT7, NOP9, DHRS1, KPNB1, GTPBP3, EIF1, TSEN34, MBOAT7, FRA10AC1, RBL1, CCNT1, ITSN1, CRYZL1, SH2D3C, CLPTM1, CDK4, ZNF654, USF3,
SP2, CGGBP1, CD164L2, NOTCH2NLA, LNPEP, CZIB, AKR1A1, TEDC1, GINS3, NRL, DCAF11, BHLHE40, NFKBID, WASF2, SMARCD2, INO80B, HNRNPUL1, CDC50A, NRAS, HSPE1-MOB4, HSPE1, HSPD1, IKZF5, ACADSB, YARS1,
UBB, S100PBP, RRAGC, MRPL24, PSMG4, NOTCH2NLC, SPRING1, RNFT2, DRG2, ATAD2, TOB1, ZNF790, SMDT1, GTF2H2C_2, NUP160, MIB2, SMIM8, MOB3A, IZUMO4, KCTD5, CREBRF, RAB1A, CSNK1D, C1orf21, SNAPC3,
SIVA1, NME1-NME2, NME1, MAGI2, XPO6, AP3S1, RBBP5, DDX41, KAT6B, AURKAIP1, SHPK, CTNS, ATRIP, ULBP1, XKR6, YY1, ZWILCH, RPL4, AGL, MTMR14, LRRC37A3, CPEB4, ATF3, SLC35E2B, RCCD1,
LDB1, POLR3B, PJA2, MTHFD1, GNB2, EXOC7, ZNG1F, ZNG1E, ZNG1C, ZCCHC24, MAN2C1, PRXL2B, PRICKLE4, ITGB3BP, FRS3, EFCAB7, RAB5B, PPP6R1, AGA, USE1, TBC1D19, GTF2H2C, ATF7-NPFF, ATF7, FBXL13,
ARMC10, DIAPH1, PARP2, NOTCH2, MGAT1, ZC3H6, PIGU, ATXN3, POLK, POFUT2, CERT1, SOCS1, HNRNPA0, TOP3B, NUP133, PKNOX1, NEIL1, CCAR2, STAT3, DCP1B, BTBD10, PEX3, ADAT2, RABAC1, PDXDC1,
HACL1, BTD, RNGTT, ING4, AJUBA, MRPL4, DDX5, MPC2, DCAF6, C10orf143, CCT8, ARFGEF2, DPYSL3, SLC25A23, SESN1, CEP57L1, CEP55, ACADM, NCAPD2, MRPL51, ACTR5, MFAP3L, AP2A1, SH3GLB1, RRAS,
ZNF529, UTP3, H4C15, H4C14, COQ8B, EFCAB14, RIMOC1, LRP10, EXD1, CHP1, ARPP19, SENP8, MYO9A, USP15, KCTD15, CAMK2N1, SSBP1, HOMEZ, OTUD7B, ZNG1B, UBE2Z, TFPT, PRPF31, ZNF180, RSPH3,
HEXIM1, DNAJB12, SLX9, TBL3, SEC16A, PRKCI, FOXN2, CEP131, C9orf163, ZNF584, GTF3C5, TMEM187, HCFC1, LZTS3, PARL, SCFD1, PAK4, BBLN, ZFP90, JOSD1, ZNF160, TK1, KLHDC10, JPT2, PARP4,
LEMD2, ITGB1BP1, CPSF3, ZNF621, RNF187, UBE2Q1, TRIM11, TMEM87A, PKM, GANC, FAM168A, SUPT5H, SMG8, SF3A3, RPP21, COX20, MTMR9, ECE1, VAPA, COPS7A, DAG1, GPR137, ATL2, CNOT6L, ANKRD40,
WDR20, TUBA1A, PSMD8, HSP90AA1, AFG3L2, TAF3, MRPS18B, TNFAIP8, PGAP1, ZSWIM7, TTC19, CERS5, TUT1, STXBP3, SMPD4, MZT2B, SPTBN4, NOL12, BLVRB, SLC35B1, AK7, NMNAT1, LZIC, CAP1, SLC25A16,
ARL8B, PANK2, CRBN, ZFAND3, MRPS16, ZNF787, PUF60, HES1, LARP1, GABPB2, PTP4A2, EGLN2, ZNF571, ZNF540, PEBP1, ZNF841, RELL2, HDAC3, GLI3, PHF13, YWHAQ, PPIP5K2, IGF2BP1, GIN1, PIN1,
SEC11A, PHIP, USP36, RAB40C, ZNF438, SF3B6, FAM228B, ETV3, RPS6KA2, BASP1, ZFP30, SNUPN, C6orf89, SLC33A1, DDT, IFT56, TAOK1, RPS4X, PICALM, KLHL26, DR1, RSRP1, EIF2D, ATAD3A, ARHGAP39,
IFNAR1, CTNNB1, ZNF181, RAB10, SGMS1, HMGA2, CDK19, AMD1, ADAM15, PITRM1, MTHFR, CLCN6, ADSS2, YJU2, RASSF2, CHEK1, STARD4, LAMP1, CNIH4, ZNF260, TBC1D30, RBM28, GNS, IPO13, MAZ,
DNAJC9, RITA1, PPP1R35, NCBP3, GPATCH1, DDX54, ZC3H4, RTN4, ALG10B, MTMR4, ITPKC, AFF4, PISD, NTAQ1, NBPF1, STX6, STK40, MAP2K1, ENTPD6, EXO1, CYB5A, TAP1, PSMB9, MAP1LC3C, LBR,
SAYSD1, EXOC1, TINF2, XPC, TMED7-TICAM2, TMED7, PIP4K2B, LSM3, KIF1B, FAF1, DPP8, ADRM1, ZNF565, ZNF146, PRRG2, PAN3, NOSIP, HCFC2, GLT8D2, PLD3, NOC4L, DDX51, C19orf47, ARIH1, ABI1,
SNX15, NFATC4, NDUFB2, WTAP, SOD2, MRPL27, EME1, CASP7, TOR1AIP1, STARD9, THAP1, SPACA6, SLC39A3, PCSK1N, HAUS5, PPFIBP1, CFAP20, CENPH, RPL5, HTT, TXNL4A, TMEM147, RBFA, AXIN1, TEFM,
SNRPE, S100A2, DLGAP5, COMMD4, GRK6, CHMP7, IGDCC4, KDM3A, IMPA2, XPNPEP3, ST13, HOOK2, TPMT, MDP1, KDM1B, ZNF408, HEBP1, ARHGAP1, ANKRD36C, UBA52, LOC102724594, U2AF1, SLC25A32, DCAF13, SYCE3,
RBM3, SLC39A11, RPL22, PPP1R37, PPARD, ZNF274, DPY19L3, CNOT4, PCNX2, PAK1IP1, OSBPL2, C6orf52, ADPGK, MRPL45, CCNG2, SH2D6, SH2B3, FAM156B, FAM156A, DNAJC28, CRY2, RPUSD4, SIRAL1, TAF9, RAD17,
MTFR1L, LYSMD3, CDCA7, AK6, MAP3K21, GGNBP2, SPATA24, HM13, FAT4, DDX3X, CDC42BPA, SETD5, DIABLO, BLOC1S5, BAG6, EXOC2, ETV4, CBR1, YAP1, SNRPD3, SEC13, RIC8B, GUCD1, KMT2D, TEAD2,
PC, CUL3, RXYLT1, MIB1, AP3S2, GRN, EMX2, TMUB2, DNAH2, CADM4, ATP5MF-PTCD1, ATP5MF, AP2B1, TBPL1, LSS, DNAJC13, BROX, AIDA, SECISBP2L, NR1H2, ZNF302, ZNF282, ZNF382, PRELID2, TAB3,
SREBF2, MLXIP, EHD1, DDTL, BRF2, GARRE1, ZYG11A, VIM, KDSR, ZSWIM6, UGDH, TRIP12, RAD52, MEMO1, FBXO36, CD2AP, FBXW8, DBI, C2orf76, ZCCHC4, ZCWPW1, METTL23, MEPCE, JMJD6, CNTROB,
TTLL12, SND1, ARHGAP28, ZNF76, WBP4, ELF1, IQGAP3, HPS5, GTF2H1, FAM76A, INTS10, AP1G2, RAD51, GORASP2, COQ3, CENPS-CORT, CENPS, PLK3, EDC3, SCAF11, DDB2, TATDN3, NSL1, CNEP1R1, SOX12,
COMTD1, ZNF487, ZNF227, PRR14L, CRABP2, BUD13, HOXC13, UACA, CASP9, ZNF219, METTL2B, PDE8A, NME2, MDM4, KIAA1586, MATCAP1, PPP3CB, NOXA1, DNAJC21, ZNF461, POLD1, DCAF1, DMAP1, ZNF391, EDC4,
RMND1, HIPK1, HARBI1, H4C3, DOHH, COX16, C7orf25, ATG13, DCPH1, ZFP82, VPS33A, HECA, CRELD2, CDC23, ALG12, VGLL4, OSER1, TRIM37, RNF38, ZNF558, VMAC, NDUFA11, NCOA3, MAP4, TUBA1C,
SYNGR4, MRPS31, LAMTOR5, KMT2B, EZH2, SMYD5, CACYBP, CMBL, ANAPC5, ZNF747, RC3H1, AGFG2, NAA35, UBR2, ZER1, TOMM40, TCAF1, TBCC, SLC35B2, LARP4, DENR, BICRAL, TAGLN2, SYNJ1, SLBP,
CYP20A1, CNIH3, MZT2A, CAST, NOTCH1, ACTN1, TMEM191C, EFEMP2, CSTF2T, WAC, TSC22D4, SIRT5, GLYCTK, USP30, SIX5, ANKFY1, ZNF470, MLF2, MED14, CACHD1, SDHAF3, NOL8, CENPP, KANSL3, SMG9

Factor: KLF8 (KLF transcription factor 8)
